# peptidoglycan turnover

Organism: Aspergillus nidulans FGSC A4
Source: Gene Ontology annotations
Aspect: biological process
Evidence codes: IEA electronic annotation

The continual breakdown and regeneration of peptidoglycan required to maintain the bacterial cell wall. Peptidoglycans consist of long glycan strands of alternating residues of beta-(1,4) linked N-acetylglucosamine and N-acetylmuramic acid, cross-linked by short peptides.

Genes annotated directly (1):
- ANIA_03499 (UPF0075 domain protein): involved in, IEA

Identifier: GO:0009254
Synonyms: murein turnover
Parent terms: is a peptidoglycan metabolic process
